Organism: Homo sapiens
Source: Harmonizome dataset GO Cellular Component Annotations 2023
Set type: cellular component
Association: gene-cellular component associations from curated gene annotations
Measurement: association by literature curation

Genes (162):
ACAN ACLY ACTR10 ACTR2 AGA AGRN ANXA2 APOB ARG1 ARHGAP45 ARSA ARSB ASAH1 ATP13A2 AZU1 BCAN BGN BPI C3 C6orf120 CBLIF CCT2 CCT8 CD74 CEL
CHID1 CPPED1 CREG1 CSF3 CSPG4 CSPG5 CTSA CTSC CTSD CTSF CTSG CTSK CTSL CTSS CTSV CUBN CYB5R3 DCN DEFA1 DEFA3 DNAJC3 DPP7 DSN1 DYNC1H1 ELANE
FABP5 FAF2 FMOD FRK FTL FUCA1 FUCA2 GAA GALC GALNS GBA1 GBA1LP GCA GDI2 GGH GLA GLB1 GM2A GNS GPC1 GPC2 GPC3 GPC4 GPC5 GPC6
GRN GUSB GYG1 HEBP2 HEXA HEXB HPSE HRNR HSP90AA1 HSPA8 HSPG2 HYAL1 IDS IDUA IFI30 IMPDH1 IST1 KERA LAMP2 LGALS13 LGMN LUM LYZ MAN2B1 MAN2B2
MANBA MAPK1 MNDA MPO NAAA NAGLU NAPRT NCAN NEU1 NEU4 NHLRC3 NPC2 OGN OMD ORM2 PA2G4 PADI2 PLD3 PPT1 PPT2 PRDX6 PRELP PRKCD PRSS2 PRSS57
PRSS8 PRTN3 PSAP PSMD1 PTGES2 PYCARD PYGB RETN RNASE2 RNASE3 RNASET2 S100A7 SCARB2 SDC1 SDC2 SDC3 SDC4 SDCBP SERPINA3 SERPINB13 SERPINB3 SGSH SLC18A1 SMPD1 STK11IP
TADA2A TCN2 TOLLIP TPP1 TRAPPC1 TTR TUBB2A TUBB4B TXNDC5 UNC13D VCAN VCP

Set: vacuolar lumen
The volume enclosed within the vacuolar membrane. (Gene Ontology, GO_0005775)
Link: http://amigo.geneontology.org/amigo/term/GO:0005775
